Organism: Mus musculus
Source: Enrichr library KOMP2 Mouse Phenotypes 2022
Set type: genes associated with a phenotype
Resource: https://www.mousephenotype.org/

Genes (31):
Pkn1, Stk26, Ccr2, Lypd2, Tmem127, Synj1, Ldlrad4, Susd6, Rel, Fbxo36, C1ql3, Scarb2, Hells, Atn1, Elmod1, Adgrf5, Trap1, Glra2, Hbs1l, Fabp1, Duox2, Tnfrsf1a, Pycr2, Itgae, Lta,
Hs3st3a1, Zswim1, Prss27, Hmox2, Ifnar1, Atf4

Gene set: Decreased Monocyte Cell Number (MP:0000223)
